GO term: regulation of secondary heart field cardioblast proliferation
Species: Homo sapiens
Database: Gene Ontology annotations
Description: Any process that modulates the frequency, rate or extent of cardioblast proliferation in the second heart field. A cardioblast is a cardiac precursor cell. It is a cell that has been committed to a cardiac fate, but will undergo more cell division rather than terminally differentiating. The secondary heart field is the region of the heart that will form the majority of the mesodermal component of the right ventricle, the arterial pole (outflow tract) and the venous pole (inflow tract).
Identifier: GO:0003266
Synonyms: regulation of second heart field cardioblast proliferation; regulation of SHF cardioblast proliferation
Parent terms: is a regulation of cardioblast proliferation
Aspect: biological process
Evidence codes: IEA electronic annotation; ISS sequence or structural similarity

Genes annotated directly (1):
- HAND2 (heart and neural crest derivatives expressed 2): involved in, ISS; IEA
